# GO0002031 g protein coupled receptor internalization

Organism: Homo sapiens
Source: miEAA, miRWalk GO mature

microRNAs (15):
hsa-let-7d, hsa-miR-122-5p, hsa-miR-125b-5p, hsa-miR-149-5p, hsa-miR-186-5p, hsa-miR-26a-5p, hsa-miR-26b-5p, hsa-miR-30a-5p, hsa-miR-324-3p, hsa-miR-330-5p, hsa-miR-335-5p, hsa-miR-615-3p, hsa-miR-92a-3p, hsa-miR-96-5p, hsa-miR-98-5p
